FAM26D
Homo sapiens, Enrichr library BioPlex 2017

Set type: proteins that physically interact with the named protein or belong to its complex
Resource: http://bioplex.hms.harvard.edu/

Genes (15):
- MRPL38 (mitochondrial ribosomal protein L38)
- OR51E2 (olfactory receptor family 51 subfamily E member 2)
- LACC1 (laccase domain multifunctional purine nucleosidase 1)
- FBXL4 (F-box and leucine rich repeat protein 4)
- ZMAT4 (zinc finger matrin-type 4)
- PTPN9 (protein tyrosine phosphatase non-receptor type 9)
- NSMAF (neutral sphingomyelinase activation associated factor)
- IL31RA (interleukin 31 receptor A)
- SEMG2 (semenogelin 2)
- OAZ3 (ornithine decarboxylase antizyme 3)
- KIF3A (kinesin family member 3A)
- SGO2 (shugoshin 2)
- RAB11B (RAB11B, member RAS oncogene family)
- TEX35 (testis expressed 35)
- PYHIN1 (pyrin and HIN domain family member 1)
